GO term: Mis6-Sim4 complex
Species: Bos taurus
Database: Gene Ontology annotations
Description: A protein complex that forms part of the inner kinetochore, which is involved in the loading of the centromeric histone h3 variant CENP-A onto centromeres and in centromere specific heterochromatin formation. The complex contains about 12 proteins, of which two are known as Mis6 and Sim4 in S. pombe and CENP-I and CENP-H in human.
Identifier: GO:0031511
Synonyms: Mis6-Mal2-Sim4 centromere complex; Sim4 complex
Parent terms: is a protein-containing complex; part of inner kinetochore
Aspect: cellular component
Evidence codes: IBA biological aspect of ancestor

Genes annotated directly (1):
- CENPO (centromere protein O): part of, IBA
